Organism: Rattus norvegicus
Source: Rat Genome Database disease ontology annotations
Evidence codes: ISO sequence orthology

Genes annotated directly (1):
- Gnb1 (G protein subunit beta 1): ISO from OMIM; ISO from ClinVar PMID:19344873

Disease: autosomal dominant intellectual developmental disorder 42
An autosomal dominant intellectual developmental disorder that has material basis in an autosomal dominant mutation of the GNB1 gene on chromosome 1p36.33.
Identifier: DOID:0070072
Synonyms: autosomal dominant mental retardation 42; autosomal dominant non-syndromic intellectual disability 42; GLOBAL DEVELOPMENTAL DELAY-NEURO-OPHTHALMOLOGICAL ABNORMALITIES-SEIZURES-INTELLECTUAL DISABILITY SYNDROME; INTELLECTUAL DISABILITY, AUTOSOMAL DOMINANT 42; MRD42
Parent terms: is a autosomal dominant intellectual developmental disorder
